CCNJL (Homo sapiens): relations recorded in curated interaction databases

CCNJL interacts with AP5B1 (IntAct/BioGRID) [PMID 26186194, 28514442, 33961781]; ARHGEF1 (IntAct/BioGRID) [PMID 26186194, 28514442]; C15orf39 (IntAct/BioGRID) [PMID 26186194, 28514442, 33961781]; C1orf94 (IntAct/BioGRID) [PMID 25416956]; CANX (IntAct/BioGRID) [PMID 28514442]; CDK1 (BioGRID) [PMID 36736316]; CDK10 (BioGRID) [PMID 36736316]; CDK2 (BioGRID) [PMID 36736316]; CTU1 (BioGRID) [PMID 26186194]; DDX11L8 (BioGRID) [PMID 26186194]; DNAJA1 (BioGRID) [PMID 26186194]; DYNC2I2 (BioGRID) [PMID 26186194]; FOXF2 (IntAct/BioGRID) [PMID 26186194, 28514442]; HELZ (BioGRID) [PMID 26186194]; HSPA5 (IntAct/BioGRID) [PMID 26186194, 28514442, 33961781]; JMJD4 (IntAct/BioGRID) [PMID 26186194, 28514442, 33961781]; KRTAP10-8 (IntAct/BioGRID) [PMID 25416956, 29892012]; KRTAP26-1 (IntAct/BioGRID) [PMID 25416956, 31515488]; LCMT2 (BioGRID) [PMID 26186194]; MSTO1 (IntAct/BioGRID) [PMID 26186194, 28514442, 33961781]; MTO1 (IntAct/BioGRID) [PMID 26186194, 28514442, 33961781]; OS9 (IntAct/BioGRID) [PMID 28514442]; PIK3C2A (IntAct/BioGRID) [PMID 26186194, 28514442, 33961781]; PKN1 (IntAct) [PMID 32814053]; RBPMS2 (BioGRID) [PMID 33961781].
CCNJL interacts with REL (IntAct/BioGRID) [PMID 25416956]; RSPRY1 (BioGRID) [PMID 26186194, 33961781]; SALL2 (BioGRID) [PMID 26186194]; SLC25A33 (BioGRID) [PMID 33961781]; SLC25A5 (IntAct/BioGRID) [PMID 28514442]; STC2 (IntAct/BioGRID) [PMID 26186194, 28514442, 33961781]; STIL (IntAct/BioGRID) [PMID 26186194, 28514442, 33961781]; TATDN2 (BioGRID) [PMID 26186194, 33961781]; TLE5 (IntAct/BioGRID) [PMID 25416956]; TRAF2 (IntAct/BioGRID) [PMID 25416956]; TRIM65 (IntAct/BioGRID) [PMID 26186194, 28514442, 33961781]; TRMT44 (IntAct/BioGRID) [PMID 26186194, 28514442, 33961781]; TROAP (IntAct/BioGRID) [PMID 26186194, 28514442, 33961781]; TUBA1A (BioGRID) [PMID 26186194]; TUBA4A (IntAct/BioGRID) [PMID 26186194, 28514442, 33961781]; TUBB4A (IntAct/BioGRID) [PMID 28514442]; TUBB8 (BioGRID) [PMID 26186194]; UQCRC1 (IntAct) [PMID 32814053]; USP54 (BioGRID) [PMID 26186194]; WDR74 (IntAct/BioGRID) [PMID 26186194, 28514442]; ZNF503 (BioGRID) [PMID 26186194].